Set: cct4
Species: Homo sapiens
Database: Harmonizome dataset GeneRIF Biological Term Annotations
Description: chaperonin containing TCP1, subunit 4 (delta). The chaperonin containing TCP1 (MIM 186980) complex (CCT), also called the TCP1 ring complex, consists of 2 back-to-back rings, each containing 8 unique but homologous subunits, such as CCT4. CCT assists the folding of newly translated polypeptide substrates through multiple rounds of ATP-driven release and rebinding of partially folded intermediate forms. Substrates of CCT include the cytoskeletal proteins actin (see MIM 102560) and tubulin (see MIM 191130), as well as alpha-transducin (MIM 139330) (Won et al., 1998 [PubMed 9819444]).[supplied by OMIM, Mar 2008] (NCBI Entrez Gene Database, 10575)
Set type: biological term
Association: gene-biological term associations from literature-supported statements describing functions of genes
Measurement: association by literature curation

Genes (2):
CCT4 CCT5
